Organism: Homo sapiens
Source: CellMarker 2.0
Tissue: Nasal polyp
Condition: normal

Marker genes (1):
- PTPRC (protein tyrosine phosphatase receptor type C): experiment (PMID 32371071)

Cell type: White blood cell, Nasal polyp
Cell Ontology: CL:0000738
Papers: Activation of the 15-lipoxygenase pathway in aspirin-exacerbated respiratory disease. The Journal of allergy and clinical immunology 2020 (PMID 32371071)
